Organism: Mus musculus
Source: MSigDB 2026.2.Mm, Mammalian Phenotype Ontology

Members (1443):
1500009L16Rik, 1700030K09Rik, 2210408I21Rik, 2810408A11Rik, 4930447C04Rik, 4930591A17Rik, 4933428G20Rik, A430005L14Rik, Aak1, Abca2, Abcb4, Abcc10, Abcd3, Abhd5, Abitram, Acan, Acbd5, Ackr1, Acmsd, Acox1, Acox2, Acp2, Acp5, Acsbg2, Acsl5,
Actbl2, Adam17, Adam32, Adam8, Adamts16, Adamts4, Adamtsl2, Adarb2, Adgra1, Adgrd1, Adgrf5, Adipoq, Adnp2, Adpgk, Adprs, Adrb2, Afap1l2, Ager, Agl, Agpat3, Agpat4, Agtr2, Ahcyl1, Ahsg, Ajap1,
Ak4, Akap7, Akr1a1, Akr1c12, Akr7a5, Aktip, Aldh2, Aldh3b1, Aldob, Alg13, Alg8, Alkbh8, Alox5, Alpk2, Alpl, Amer1, Anapc7, Ank, Ank1, Ankrd11, Ankrd52, Ankrd9, Anks1, Ankub1, Anln,
Ano4, Ano5, Ano6, Ano8, Anxa1, Anxa13, Ap1ar, Ap1g1, Ap1g2, Ap4e1, Apc, Apcdd1, Aph1a, Aplp2, Apobec2, Apoe, Aptx, Aqp1, Arf2, Arfip1, Arhgap1, Arhgap10, Arhgap17, Arhgap21, Arhgef16,
Arhgef28, Arhgef4, Arid4a, Arid4b, Arl10, Arl2bp, Arl4d, Arl6ip5, Arpc1a, Arrdc2, Arsb, Arsj, Arsk, Arv1, Arvcf, Ascl5, Aspa, Atf4, Atf7, Atp13a3, Atp2a2, Atp6v0a1, Atp6v0a4, Atp6v0b, Atp6v0d2,
Atp6v1a, Atp6v1h, Atp8b1, Atp8b2, Atp8b4, Atr, Atrn, Atxn7, Atxn7l2, AU040320, Aurka, Axin2, B3galnt2, B3galt2, Babam2, Bach1, Bach2, Banp, Baz2b, Bbln, Bbs12, Bbs2, Bbs5, Bbx, Bcap29,
Bcl11b, Bcl2l12, Bcorl1, Bdkrb2, Bgn, Bhmt, Bicral, Bmal1, Bmncr, Bmp2, Bmp3, Bmp5, Bmp7, Bmpr1b, Bnc1, Bola1, Bptf, Brat1, Brd9, Brms1l, Brpf1, Bscl2, Btd, C2cd4c, C3,
C3ar1, C5ar1, C8a, Cacna2d1, Cacng3, Calca, Calcoco1, Calcr, Camk1d, Camk4, Camsap3, Cartpt, Caskin2, Casp3, Casr, Catsperz, Cav1, Cbarp, Cbr3, Cbr4, Cbx1, Cbx5, Cbx6, Ccdc15, Ccdc154,
Ccdc92, Ccdc93, Ccl2, Ccn2, Ccn3, Ccne1, Ccr2, Cd14, Cd300lg, Cd36, Cd40, Cd40lg, Cd44, Cd47, Cd5l, Cd68, Cdc25a, Cdc37l1, Cdh19, Cdh23, Cdk5rap2, Cdkl2, Cdo1, Ceacam11, Cebpb,
Cebpe, Cemip, Cep135, Cep19, Cep295, Cep63, Cep89, Cers5, Ces5a, Cfap300, Cfap61, Cgrrf1, Chad, Chchd3, Chd2, Chd7, Chrna7, Chst3, Chsy1, Chsy3, Cibar1, Ciita, Cisd2, Ckb, Clcf1,
Clcn7, Clcnkb, Cldn12, Cldn18, Clec11a, Clec2d, Clec3a, Clic5, Clip2, Clpp, Clptm1l, Clrn2, Clstn1, Clstn3, Clvs1, Cmpk2, Cnep1r1, Cnih2, Cnksr2, Cnmd, Cnn1, Cnnm2, Cnot3, Cnot4, Cnot7,
Cnr1, Cnr2, Cntrob, Cog4, Cog6, Col10a1, Col11a1, Col12a1, Col1a1, Col1a2, Col27a1, Col2a1, Col7a1, Coq2, Coq8b, Cox7a2, Cpap, Cpeb4, Cpne7, Cpsf7, Cpt1c, Cramp1, Creb3l1, Crispld2, Crtap,
Cry2, Csf1, Csf1r, Csmd3, Csnk1g3, Csnk2a2, Cspp1, Cst5, Cthrc1, Ctns, Ctsh, Ctsk, Ctsl, Cul7, Cux1, Cwc22, Cxcl1, Cxcr1, Cxcr2, Cxxc4, Cxxc5, Cyb561, Cybc1, Cygb, Cyp17a1,
Cyp19a1, Cyp27b1, Cyp2c38, Cyp2u1, Dab1, Dap, Dapl1, Dbn1, Dbx2, Dcn, Dcstamp, Ddhd1, Ddr2, Ddx10, Ddx41, Defb14, Degs1, Dennd5b, Dgcr2, Dgki, Dguok, Dhx40, Diras2, Disp3, Dkk1,
Dkk2, Dlg3, Dlg4, Dll1, Dll3, Dlx5, Dmd, Dmp1, Dmxl2, Dnajb14, Dnase1l2, Dnase2b, Dnd1, Dnm3os, Dnmt3a, Dnmt3l, Dock2, Dock9, Dop1b, Dpf3, Dpp3, Dpp8, Dpp9, Dppa1, Dscc1,
Dsg1b, Dsg2, Dspp, Duox2, Duoxa2, Dus1l, Dusp16, Dusp3, Dym, Dynlrb1, Dyrk1b, Dytn, Ebf1, Ebf2, Edem1, Edem3, Eef1b2, Efcab14, Efemp1, Efr3b, Egfr, Egln3, Egr1, Egr2, Ehf,
Eid2b, Eif2ak3, Eif2s1, Eif4e3, Eif4g1, Eif4g2, Elk4, Elmod2, Elovl5, Emc3, Eml3, Emx1, Enam, Enpp1, Enpp4, Entpd6, Eomes, Epb41l1, Epg5, Erap1, Ercc1, Ercc2, Erlin1, Erp44, Errfi1,
Esf1, Esr1, Esr2, Esrp1, Esrra, Etnk1, Etv4, Etv6, Evc2, Ewsr1, Exoc3l, Ext2, Eya3, Ezh2, F2, F2r, F7, Fads1, Fahd2a, Fam120a, Fam20a, Fam20c, Fam210a, Fancc, Fancl,
Far1, Farp2, Farsa, Fbf1, Fblim1, Fbn1, Fbn2, Fbxo30, Fdxacb1, Fermt3, Fgf13, Fgf18, Fgf2, Fgf20, Fgf23, Fgfr1, Fgfr2, Fgfr3, Fgl1, Fgr, Fhip2a, Fhl2, Fig4, Firrm, Fkbp10,
Fkbp11, Flnb, Flt3, Fmnl3, Fnbp1l, Fndc3a, Fndc5, Fndc9, Fntb, Fos, Fosb, Fosl2, Foxj3, Foxk2, Foxn1, Foxo3, Frmpd1, Frzb, Fshr, Fst, Fto, Fundc1, Fut4, Fzd3, Fzd9,
G2e3, Gab2, Gabrb1, Gabrg2, Gabrg3, Gal3st1, Galc, Galnt3, Gas5, Gas7, Gata1, Gcgr, Gcm2, Gda, Gdap2, Gdf5, Gfi1b, Ggt1, Gh, Ghr, Ghrh, Ghrhr, Gipc2, Gja1, Glb1l3,
Glg1, Glmn, Gm4922, Gmds, Gna11, Gna14, Gnao1, Gnas, Gnb1, Gnb2, Gngt2, Gnl1, Gnptab, Gnrh1, Golph3, Gpc3, Gpr15, Gpr39, Gpr55, Gpr61, Gpr65, Gpr68, Gprasp2, Gprc6a, Gpsm3,
Grem2, Gria1, Grin2d, Grm1, Grm3, Gse1, Gsg1l, Gsk3b, Gsn, Gspt2, Gstm6, Gsto1, Gsto2, Gt(ROSA)26Sor, Gtpbp10, Gulo, Gulp1, Gusb, Gys1, Gzf1, H13, H1f4, H1f5, H2bc21, Haao,
Hadhb, Hat1, Hbs1l, Hcfc2, Hcst, Hdac6, Hdac8, Hdgfl3, Hectd2, Hectd3, Hells, Helq, Herc1, Hfe, Hgs, Hgsnat, Hhatl, Hif1an, Hip1, Hivep3, Hkdc1, Hmmr, Hmx2, Hnf1a, Hook3,
Hoxa10, Hpca, Hpcal4, Hsd17b1, Hspg2, Htr1b, Htr3b, Htra1, Hyal4, Iapp, Ibsp, Id1, Id4, Idh2, Ids, Idua, Ier5l, Ifitm1, Ifitm5, Ifnar1, Ifnb1, Ifngr1, Ift140, Igf1, Igf2,
Ighg3, Ighm, Ighmbp2, Ihh, Ikzf5, Il10, Il11, Il17ra, Il17rb, Il20ra, Il2ra, Il3, Il31ra, Il6, Il6ra, Il6st, Impact, Inpp4b, Inpp5d, Ins2, Iqgap1, Iqsec3, Irak3, Irf9, Irs1,
Irx3, Isg15, Islr, Isx, Itch, Itgb1bp1, Itgb2, Itgb3, Itln1, Jade2, Jak1, Jam2, Jdp2, Kash5, Kat14, Kbtbd7, Kbtbd8, Kcnc3, Kcnd3, Kcne1, Kcnn1, Kctd1, Kctd7, Kdelr2, Kdm3a,
Kdm6b, Khdrbs1, Kif3b, Kiss1r, Kitl, Kl, Klf10, Klhl42, Klhl9, Klk14, Kpna4, Krt32, Krt35, Krtap1-3, Krtap17-1, Kti12, Lamb1, Lamc2, Lancl3, Large1, Lbr, Lce1f, Lep, Lepr, Leprot,
Letmd1, Lgals3, Liat1, Lif, Lifr, Limd1, Lin28a, Lingo2, Lipe, Lmcd1, Lmna, Lmod3, Lncpint, Lonp1, Lpar1, Lpgat1, Lrig1, Lrp2, Lrp3, Lrp4, Lrp5, Lrp6, Lrrc4b, Lrrk1, Lrrn3,
Ltbp1, Ltbp3, Lurap1, Ly6a, Lyn, Lysmd1, Lyz3, Mamld1, Map3k1, Map7d1, Mapk8ip1, Mapkapk2, Marchf9, Mas1, Mast2, Matn3, Mavs, Mbtps2, Mc3r, Mc4r, Mcam, Mccc2, Mchr1, Mcmbp, Mcph1,
Mcu, Mecom, Med10, Med23, Megf6, Mei1, Meis1, Mep1a, Mepe, Mettl24, Mettl25, Mettl6, Mfap2, Mgat2, Mgat5b, Mgme1, Mgp, Mgrn1, Mia3, Mif4gd, Miga2, Minar2, Mindy2, Minpp1, Mir129-2,
Mir146, Mir185, Mir188, Mir338, Mitd1, Mitf, Mlec, Mllt6, Mlx, Mmaa, Mmp13, Mmp14, Mmp2, Mmp9, Mogs, Mos, Mpig6b, Mpl, Mplkip, Mpzl1, Mpzl3, Mrap2, Mrm3, Mrpl23, Mrpl58,
Mrps15, Mrps22, Mrps35, Msh5, Msl1, Mstn, Msx2, Msx3, Mtmr6, Mtnr1a, Mtss1, Mturn, Mtx2, Muc6, Mybph, Myc, Myh1, Myh2, Mylk4, Mynn, Myo1c, Myo1d, Myo3b, Myo6, Mysm1,
Naa10, Nabp2, Naca, Nacc1, Nadk, Nbea, Nbeal2, Nbr1, Ncald, Ncbp1, Ncoa1, Ncor2, Ndrg1, Ndufa10, Ndufa8, Nedd4, Negr1, Nek1, Nell1, Neurod2, Nexmif, Nf2, Nfe2, Nfil3, Nfix,
Nfkb1, Nfkb2, Nfx1, Nherf1, Nhlh2, Ninj2, Nisch, Nkpd1, Nlgn3, Nlrp3, Nmnat1, Nnat, Nog, Nos1, Nos1ap, Nos2, Nos3, Notch2, Notch3, Notum, Npepps, Npffr2, Nppc, Npr2, Npr3,
Nptn, Npy2r, Npy4r, Nr0b1, Nr1d1, Nr1h4, Nr2f6, Nr3c1, Nrde2, Nrxn1, Nsun2, Nucb1, Nup62, Nwd1, Nxn, Ocln, Ocstamp, Odad3, Orc1, Osbpl11, Osbpl3, Oscar, Osm, Ostf1, Ostm1,
Otp, Otub1, P2rx7, P2ry13, P3h1, P3h4, Pak1, Pals2, Pappa, Papss2, Park7, Parvb, Pax1, Pax8, Pbx3, Pbx4, Pcdh10, Pcdh15, Pcdh7, Pcgf2, Pcif1, Pcnx2, Pcolce, Pcsk5, Pcx,
Pcyox1l, Pde4dip, Pdia3, Pdia4, Pdk4, Pdxp, Pdyn, Pebp1, Peds1, Peli3, Penk, Pepd, Per1, Per2, Pex2, Pex3, Pex7, Pfas, Pfdn2, Pfkfb3, Pfn1, Pgap4, Pgr, Phactr1, Phex,
Phf20l1, Phldb1, Phospho1, Phrf1, Pi16, Pias2, Pigf, Pigz, Pink1, Pip4k2b, Pitpnc1, Pitpnm3, Pitx1, Pitx3, Pkd1, Pkd2l2, Pkp4, Plac9, Plag1, Plcb4, Plcg2, Plekha1, Plekhm1, Plekho1, Plppr5,
Pls3, Plxna1, Pmch, Pmepa1, Pnck, Poldip3, Polg, Polr3a, Pomk, Popdc1, Postn, Pou2af3, Ppard, Pparg, Ppargc1a, Ppib, Ppil3, Ppm1a, Ppp1r9b, Ppp2r2a, Ppp4r1, Ppp4r3b, Ppp5c, Prc1, Prdm10,
Prdm14, Prdm5, Prkab1, Prkaca, Prkar1a, Prkcd, Prkd3, Prlr, Prmt3, Prr16, Prrx1, Prss2, Prss50, Prx, Psd3, Pstpip2, Ptchd1, Pter, Ptgdr, Ptger2, Ptger4, Ptgr1, Ptgs2, Pth, Pth1r,
Pthlh, Ptp4a1, Ptp4a2, Ptpdc1, Ptpn18, Ptpn2, Ptpn3, Ptpn6, Ptprc, Ptprd, Ptpre, Pttg1ip, Pum2, Pxk, Pxylp1, Pycr2, Pygm, Pyy, Pzp, Qrfpr, Qrsl1, Rab23, Rab24, Rab28, Rab33b,
Rab3gap1, Rab3ip, Rabl2, Rabl6, Rad1, Rarb, Rasal3, Rassf2, Raver1, Rbbp4, Rbm22, Rbm45, Rbpj, Rbpms2, Rela, Rep15, Rer1, Rgn, Rgs10, Rhbdf1, Rhobtb3, Rhot2, Ric1, Rimklb, Rimoc1,
Rin3, Rln3, Rnf10, Rnf169, Ror2, Rps6ka3, Rpusd3, Rrbp1, Rrm2b, Rsbn1, Rsf1, Rspo1, Rtn4, Rttn, Runx2, Runx3, Rusc1, Rwdd1, Rwdd2a, Safb2, Samd4, Samt4, Sapcd1, Sash1, Satb1,
Satb2, Sbf1, Sbno2, Scaf11, Scarb2, Scn3b, Scube2, Scube3, Scyl1, Sdc3, Sdhaf3, Sdhc, Sdsl, Sec63, Secisbp2l, Selenot, Selenow, Sema4d, Sema4f, Septin5, Serinc3, Serp1, Serpinb2, Serpinb9, Serpinf1,
Setd1a, Setd3, Sfrp1, Sfrp4, Sgpl1, Sgsh, Sgta, Sh3bp2, Sh3gl2, Sh3pxd2b, Shank2, Shh, Siah2, Siglec15, Sik1, Sik3, Sirt2, Sirt6, Ska1, Slc10a3, Slc10a7, Slc12a1, Slc12a5, Slc20a2, Slc22a17,
Slc24a3, Slc25a15, Slc25a18, Slc25a21, Slc25a39, Slc26a2, Slc29a1, Slc30a5, Slc34a1, Slc37a2, Slc37a4, Slc38a10, Slc38a3, Slc39a13, Slc39a14, Slc39a5, Slc3a1, Slc40a1, Slc44a1, Slc47a2, Slc48a1, Slc4a10, Slc4a2, Slc4a4, Slc51b,
Slc5a1, Slc5a2, Slc5a5, Slc6a4, Slc9a4, Slco4c1, Slurp1, Slx4, Smad3, Smc3, Smim8, Smn1, Smoc2, Smpd3, Sms, Smurf1, Snap29, Snap47, Sncb, Snph, Snrpb2, Snx10, Socs2, Son, Sost,
Sostdc1, Sox21, Sox4, Sp3, Sparc, Spata22, Spata31, Spi1, Spidr, Spink14, Spns2, Spon1, Spp1, Spred1, Spry2, Spta1, Sqstm1, Sra1, Src, Srcin1, Srpk3, Ssh2, Sst, Stag3, Stard5,
Stat1, Stau2, Steap2, Stim1, Stk10, Stk32c, Stk35, Stpg4, Strbp, Strn4, Stx16, Stxbp5, Stxbp5l, Suco, Swt1, Syce1, Syce2, Syk, Syn3, Syncrip, Syt1, Szrd1, Taar6, Tacr3, Tafa3,
Tanc2, Tango2, Tardbp, Tars3, Tatdn3, Tbc1d16, Tbc1d22b, Tbl1xr1, Tbx22, Tcf20, Tcf7, Tcf7l2, Tcirg1, Tdrd3, Tead3, Tenm4, Tent5a, Terc, Tex261, Tex38, Tg, Tgfb1, Tgoln1, Thbs1, Thbs2,
Thra, Thrb, Thsd7a, Thsd7b, Tial1, Timm50, Timp2, Tle4, Tlk2, Tlr4, Tm4sf19, Tm4sf4, Tmco6, Tmeff1, Tmem106b, Tmem108, Tmem119, Tmem125, Tmem127, Tmem132a, Tmem138, Tmem161b, Tmem163, Tmem174, Tmem176a,
Tmem178, Tmem18, Tmem248, Tmem256, Tmem263, Tmem273, Tmem42, Tmem53, Tmem64, Tmem72, Tmod2, Tmsb10, Tmub2, Tnf, Tnfaip1, Tnfrsf11a, Tnfrsf11b, Tnfrsf1a, Tnfsf11, Tnfsf14, Tnks, Tnni2, Tnrc6b, Tns3, Tnxb,
Tob1, Tob2, Topors, Tox, Tpgs2, Traf6, Tram1, Tram2, Trappc10, Trappc2l, Trappc9, Trex1, Trh, Trib1, Trim39, Trim46, Trim55, Trip11, Trip13, Trp53, Trp53bp1, Trp53bp2, Trpa1, Trps1, Trpv5,
Tshr, Tsks, Tspan13, Ttc28, Ttc39c, Ttl, Ttll13, Tubgcp2, Tut4, Twist1, Twist2, Twsg1, Txndc11, Txnip, Txnl1, Tyrobp, U2af2, U2surp, Ube2d3, Ube2j1, Ube2j2, Ube2q2l, Ube3a, Ube3c, Ube4a,
Ubr7, Uchl1, Uhrf2, Umod, Unc13d, Unc93b1, Unk, Uprt, Ush1c, Usp1, Usp15, Usp38, Usp51, Usp53, Vangl1, Vcp, Vdr, Vkorc1l1, Vwce, Was, Wdr1, Wdr37, Wdr4, Wdr45, Wee2,
Wnt10a, Wnt10b, Wnt16, Wnt5b, Wrn, Wwc2, Wwox, Wwp1, Xbp1, Xkr4, Xylb, Xylt1, Ydjc, Ylpm1, Ypel4, Ythdc2, Zap70, Zbtb40, Zbtb45, Zbtb48, Zc2hc1b, Zc3h12c, Zdhhc13, Zdhhc16, Zdhhc20,
Zfand2b, Zfp148, Zfp160, Zfp174, Zfp202, Zfp207, Zfp260, Zfp341, Zfp467, Zfp593, Zfp654, Zfp746, Zfp92, Zfyve1, Zhx3, Zmpste24, Zmym4, Zscan10

Set: MP_ABNORMAL_BONE_STRUCTURE
anomaly in the composite material or the layered arrangement of the bony endoskeleton of the body
Exact source: MP:0003795
